# Pou2f1 (POU domain, class 2, transcription factor 1)

Organism: Mus musculus
Source: DoRothEA
Confidence scale: A (highest, curated) to E (lowest, predicted from motifs or co-expression)

Confidence A, negative mode of regulation (2):
Il4 Vcam1

Confidence A, positive mode of regulation (29):
- Gnrh1 (gonadotropin releasing hormone 1)
- Il3 (interleukin 3)
- Rrm2b (ribonucleotide reductase M2 B (TP53 inducible))
- Snapc1 (small nuclear RNA activating complex, polypeptide 1)
- Ccnd1 (cyclin D1)
- Ms4a2 (membrane-spanning 4-domains, subfamily A, member 2)
- Il5 (interleukin 5)
- Cxcr5 (C-X-C motif chemokine receptor 5)
- Vwf (Von Willebrand factor)
- Tfap2a (transcription factor AP-2, alpha)
- Gcm1 (glial cells missing homolog 1)
- Rptor (regulatory associated protein of MTOR, complex 1)
- Spp1 (secreted phosphoprotein 1)
- Bdkrb1 (bradykinin receptor, beta 1)
- H2-Ea (histocompatibility 2, class II antigen E alpha)
- Spi1 (Spi-1 proto-oncogene)
- Cdx2 (caudal type homeobox 2)
- Tsc22d3 (TSC22 domain family, member 3)
- Ptgir (prostaglandin I receptor (IP))
- Plau (plasminogen activator, urokinase)
- Hpgds (hematopoietic prostaglandin D synthase)
- Il2 (interleukin 2)
- Txnrd1 (thioredoxin reductase 1)
- St6gal1 (beta galactoside alpha 2,6 sialyltransferase 1)
- Lct (lactase)
- Gadd45a (growth arrest and DNA-damage-inducible 45 alpha)
- Myc (Myc proto-oncogene, bHLH transcription factor)
- Snapc1l
- Pou2af1 (POU domain, class 2, associating factor 1)
